AMP binding
Candidozyma auris, Gene Ontology annotations

Binding to AMP, adenosine monophosphate.

Identifier: GO:0016208
Parent terms: is a adenyl ribonucleotide binding; is a anion binding; is a cation binding
Aspect: molecular function
Evidence codes: IEA electronic annotation

Genes annotated directly: enables, IEA (6):
B9J08_003365, B9J08_003658, B9J08_003998, B9J08_004225, CJI97_003440, CJI97_004025
